Gene list: PMC2575845__F1
Species: Homo sapiens
Database: Harmonizome dataset PFOCR Pathway Figure Associations 2024
Description: RLR signaling pathway and its negative regulatory molecules (Pathway Figure Optical Character Recognition, )
Study: PMC2575845
Link: https://pfocr.wikipathways.org/figures/PMC2575845__F1.html
Set type: pathway
Association: protein-pathway associations extracted from figures in published literature
Measurement: association by literature curation

Genes (10):
CYLD TBK1 TRIM25 TRAF6 RNF125 TRAF3 FADD NLRX1 ISG15 IRF3
